threonine synthase activity
Rattus norvegicus, Gene Ontology annotations

Catalysis of the reaction: O-phospho-L-homoserine + H2O = L-threonine + phosphate.

Identifier: GO:0004795
Parent terms: is a carbon-oxygen lyase activity, acting on phosphates
Aspect: molecular function
Evidence codes: IBA biological aspect of ancestor

Shown not to apply (1):
- Thnsl2 (threonine synthase-like 2): enables, IBA
